Coloboma of iris
Homo sapiens, Enrichr library Rare Diseases AutoRIF ARCHS4 Predictions

Set type: genes associated with a disease
Resource: https://amp.pharm.mssm.edu/geneshot/

Genes (200):
GPR107, TEAD1, DAG1, B4GALT2, CNOT12, ZNF768, NECTIN2, PLXNA1, SLC39A14, FBXL19, GTF3C1, P4HB, PTK7, HCFC1, PLXNB2, ARHGEF17, LAMB2, ILF3, DDX54, CHPF, PTPN23, ABL1, INPPL1, MOGS, TAOK2,
NT5DC2, CHD4, CHPF2, HS6ST1, LAMC1, UPF1, CARM1, U2AF2, ADAMTS7, SMARCD1, LRP1, PXDN, ICMT, ATAD3A, SUPT6H, RAC3, NFE2L1, SLC27A4, NXN, WWC2, GANAB, FSTL1, FGFR1, CHERP, ZBTB12,
ACTN1, CALR, FLNA, PIK3R2, SLC4A2, ERF, SHC1, ANKRD52, PRR12, UBE2M, ZNF219, SHB, H2AX, CDK16, EPHB4, TRIM28, DAPK3, NCLN, NLGN2, CTNNA1, LZTS2, NOMO1, DVL1, SCRIB, PTMS,
FSCN1, LONP1, CSNK1E, SLC39A7, ACTN4, COL18A1, PTBP1, UBFD1, PVR, CLPTM1, LSS, NACC1, LRRC59, MTA1, INTS1, TMEM184B, TEAD3, CDC42EP1, LAMB1, SDF4, MFGE8, SELENON, GIPC1, PTPRS, ATN1,
SMO, NELFB, RAB11FIP5, KDELR1, UBA1, PHRF1, STRN4, LRP3, GALNT2, CTIF, DVL3, VAV2, MBD3, AHCY, MRC2, SH3PXD2A, FKBP10, TRAF7, BCAR1, PRRC2A, CD151, SEC61A1, DDB1, SH3PXD2B, PLOD1,
ATRN, ARHGAP35, KDM5C, P3H3, BOK, MLLT1, VASN, CNOT3, EXT1, CD81, ITGB5, MAZ, CTB-50L17.10, TIMP2, SCAF1, BAG6, HDLBP, CENPB, RNF40, SH3BP4, NCOR2, RRBP1, NAGLU, SERPINH1, POFUT2,
ZNF205, SF3A2, CEP170B, SCARF2, BTBD2, TEAD2, RBM15B, EEF2, AKT1, SKI, SYDE1, MEGF8, KHSRP, TRIP6, CKAP4, ZNF777, MYBBP1A, GCN1, ZNF282, RANGAP1, TTYH3, LMNB2, PRKCSH, GPC1, SNX33,
TMEM63B, VCP, RAD23B, NDST1, DBN1, ZC3H7B, EIF4G1, PRRC2B, AP3D1, SMG5, USP5, SURF4, CYFIP1, AKT1S1, CD276, ZNF703, SLC12A4, SENP3, VARS1, KIRREL1, CDC42BPB, MYO1C, LLGL1, TBC1D16, SPINDOC
